Latrodectus pallidus: curated Gene Ontology annotations
Source: UniProt-GOA
Evidence codes: ISS sequence or structural similarity

extracellular region (cellular component, GO:0005576)
- L7XDS4 (Alpha-latrotoxin-Lp1a): located in, ISS
